Disease: Duchenne muscular dystrophy
Species: Drosophila melanogaster
Database: Alliance of Genome Resources disease annotations
Description: A muscular dystrophy that has material basis in X-linked mutations in the DMD gene found on the X chromosome. It is characterized by rapidly progressing muscle weakness and muscle atrophy initially involving the lower extremities and eventually affecting the whole body. It affects males whereas females can be carriers. The symptoms start before the age of six and may appear at infancy.
Identifier: DOID:11723
Synonyms: childhood pseudohypertrophic muscular dystrophy; DMD; Duchenne and Becker muscular dystrophy; Duchenne-Becker muscular dystrophy; Duchenne type progressive muscular dystrophy; DYSTROPHINOPATHIES
Parent terms: is a X-linked recessive disease; is a muscular dystrophy
Evidence codes: IEA electronic annotation

Associated genes (19):
- alpha-Catr (alpha-catenin related): implicated via orthology, IEA based on ctn-1 (Cel)
- Ca-alpha1D (Ca[2+]-channel protein alpha[[1]] subunit D): implicated via orthology, IEA based on egl-19 (Cel)
- CalpA (Calpain-A): implicated via orthology, IEA based on clp-1 (Cel)
- CalpB (Calpain-B): implicated via orthology, IEA based on clp-1 (Cel)
- CG42673 (uncharacterized protein): implicated via orthology, IEA based on dyc-1 (Cel)
- DCX-EMAP (Doublecortin-domain-containing echinoderm-microtubule-associated protein): implicated via orthology, IEA based on elp-1 (Cel)
- Dg (Dystroglycan): marker via orthology, IEA based on DAG1 (Hsa)
- Dyb (Dystrobrevin): implicated via orthology, IEA based on dyb-1 (Cel)
- Dys (Dystrophin): implicated, CEA (Dys<det-1>) PMID:23154413; CEA (Dys<det-1>) PMID:34517941; CEA (P{UAS-Dys.RNAi.C}unspecified) PMID:20975992; 4 more | implicated via orthology, IEA based on DMD (Hsa), Dmd (Mmu), Dmd (Rno), dys-1 (Cel) | marker via orthology, IEA based on DMD (Hsa)
- GlyT (Glycine transporter): implicated via orthology, IEA based on snf-6 (Cel)
- iPLA2-VIA (calcium-independent phospholipase A2 VIA): marker via orthology, IEA based on PLA2G6 (Hsa)
- mew (multiple edematous wings): implicated via orthology, IEA based on ITGA7 (Hsa)
- nau (nautilus): implicated via orthology, IEA based on hlh-1 (Cel)
- Nos (Nitric oxide synthase): marker via orthology, IEA based on NOS1 (Hsa)
- slo (slowpoke): implicated via orthology, IEA based on slo-1 (Cel)
- STUB1 (STIP1 homology and U-box containing protein 1): implicated via orthology, IEA based on chn-1 (Cel)
- Syn1 (Syntrophin-like 1): implicated via orthology, IEA based on stn-1 (Cel)
- Syn2 (Syntrophin-like 2): implicated via orthology, IEA based on stn-2 (Cel)
- Timp (Tissue inhibitor of metalloproteases): marker via orthology, IEA based on TIMP2 (Hsa)
